Organism: Homo sapiens
Source: MSigDB 2026.2.Hs, GO biological process

Members (16):
SMC5, EID3, SLF1, SMC6, SLF2, CASC11, NSMCE3, LINC00941, NIPBL, NSMCE1, NSMCE2, NSMCE4A, BRD2, MAU2, PCBP2, CTCF

Set: GOBP_CHROMATIN_LOOPING
chromatin looping
Exact source: GO:0140588
